Organism: Homo sapiens
Source: Harmonizome dataset GO Biological Process Annotations 2015
Set type: biological process

Genes (7):
- GRHL2 (grainyhead like transcription factor 2)
- HOXA7 (homeobox A7)
- MSX2 (msh homeobox 2)
- REG3A (regenerating family member 3 alpha)
- REG3G (regenerating family member 3 gamma)
- SRSF6 (serine and arginine rich splicing factor 6)
- TP63 (tumor protein p63)

Gene set: negative regulation of keratinocyte differentiation
Any process that stops, prevents, or reduces the frequency, rate or extent of keratinocyte differentiation. (Gene Ontology, GO_0045617)
Link: http://amigo.geneontology.org/amigo/term/GO:0045617
